Transcription factor: THYN1 (thymocyte nuclear protein 1)
Species: Homo sapiens
Database: ChEA3 tissue library, liver
Content: genes co-expressed with the factor in samples of this tissue

Co-expressed genes (300):
SPAG7, COX7A2, BCCIP, CHURC1-FNTB, PSME1, SWSAP1, CHURC1, WASHC3, MTIF3, NSMCE1, MRPS22, AIMP1, EIF2B3, NUDT6, TRMT61B, PTS, MRPL39, FCN2, TMEM59, PSMB7, MRPL47, POP5, NDUFV2, INMT-MINDY4, C1orf50,
RABEPK, NSMCE4A, MRPL53, EIF1P7, BOLA3, PMF1-BGLAP, ZNF576, ASIP, PNPLA4, RNF130, IAH1, CUTC, APOH, RP11-762I7.5, NUP88, BTBD16, NUBP1, UQCR10, RPL23AP54, CES1P1, LAMTOR2, DYRK4, ELP4, NOP10, OR5AL1,
GLUD1P9, MTND4P3, RP11-157E21.2, OR8L1P, RP11-693I21.1, AC005626.3, MED28P4, RP11-414H17.2, RP6-14C6.3, FAM229B, OR8J3, DEFB104A, RP11-272G22.1, RP5-1193P9.4, RP1-249C1.1, AC133104.2, FTLP18, RP11-324E6.4, CATSPER3, ZNF396, RP11-323C15.1, AC002985.3, RP11-419L9.1, CCDC167, AL591704.7,
AC097463.2, AC004866.3, OR9G9, DEFB107A, GCHFR, AC091069.1, AGPAT5P1, CDY20P, FAM197Y1P, GU182351.11, RCC2P2, RP11-408E5.8, RPL18AP17, USP9YP33, WI2-2221J1.1, CTC-260E6.2, OSBPL9P5, FSAF1, OR6C66P, ARPC4-TTLL3, OR5M12P, LL22NC03-123E1.5, RP11-656A10.1, MAGOH, LOC102724594,
OR4A10P, PRDX4P1, RP11-341A22.1, MTCO1P52, MTND4LP25, AC018892.8, DEFB106B, IGHVIII-5-2, KRTAP9-11P, MTND4LP31, OR4R1P, RP1-276J11.3, RP13-324D24.1, RP11-24P24.1, AC003958.6, RP11-168J5.2, RP11-812E19.12, FIS1, AP000435.3, RBMY2UP, RP11-554L12.3, RP3-433G13.1, TMEM176B, AC007115.3, RP11-569H17.1,
RP11-56P9.8, RP11-110F24.1, RP11-485B17.12, AC079395.1, CTD-3051L14.14, HLA-DQB3, IGHVII-51-2, IGHVII-67-1, IGKV3-34, RAC1P6, RP11-107P7.2, RP11-700E23.3, RP11-774G5.1, RP11-790L1.3, RP5-1114G22.1, TXNL1P1, RP11-148O7.2, OR8H3, AC009237.13, RP11-737F10.1, OR8I4P, RP11-384D10.1, TSKS, CTC-360J11.5, DEFB108D,
GS1-388B5.8, MTCO1P44, OR4A45P, RP11-139F9.1, RP11-275O4.4, RP11-72M10.2, UBE2V1P10, ABHD17AP8, AC087651.1, OR4P4, PSMC1P13, RP11-510D21.2, RP4-657M3.2, RP11-5K16.3, MRPL57P1, AC013442.1, BRD9P1, DEFB105B, IGHVIII-67-3, LCE3B, OR5BM1P, PGAM3P, RP11-196I18.2, RP11-338I24.1, RP11-478L17.1,
RP11-758H6.1, RP4-555N2.4, AC009161.1, CTD-2351A8.1, MTND1P7, RP11-27G13.5, RP11-313I2.6, RP11-490P13.2, RP11-657G5.2, RP11-80F22.16, SNRPFP3, SS18L2P2, ABC9-43961700F1.1, AC004866.1, AC005042.1, AC006133.3, AC006499.9, AC007322.5, AC008622.1, AC008641.1, AC009121.1, LINC03052, AC010086.5, AC010154.2, AC010518.3,
AC011380.1, AC012363.1, AC015818.6, AC016734.1, AC018902.1, AC022210.1, AC023274.4, AC026449.1, AC027124.3, AC055866.1, AC063956.1, AC063956.2, AC069157.1, AC069499.1, AC073130.2, AC091304.1, AC098784.1, AC104581.1, AC105009.1, AC107399.1, AC126407.1, AC137675.1, AF196972.10, AL049872.1, AL135842.1,
AL138751.1, AL158839.1, AL162426.1, AL356135.1, AP001888.1, BPY2DP, CDY11P, CDY12P, CDY13P, CDY14P, CDY17P, CDY23P, CDY2B, CDY3P, CDY5P, CDY8P, CDY9P, CH17-184J24.2, CH17-184J24.3, CH17-184J24.4, CH17-184J24.5, CH17-220P3.1, CH17-220P3.2, CH17-220P3.3, CH17-223I5.10,
CH17-223I5.7, CHEK2P4, COTL1P2, CR759815.1, CR847794.1, CT476828.15, CT476828.7, CT476828.8, CTD-2031P19.4, CTD-2526L21.2, CTD-3093M3.1, CTD-3216D2.4, DASS-23B5.2, DASS-397D15.5, DEFB108A, DEFB114, DLGAP5P1, DNAJC19P2, DNAJC19P3, DUX4L1, DUX4L2, DUX4L21, DUX4L3, DUX4L5, DUX4L6,
FABP5P13, FAM90A22, FCF1P9, GU182339.6, GU182343.5, GU182353.5, GU182354.3, GU182354.5, GU182355.5, GU182358.3, HCG19P, HLA-N, HSFY6P, HSFY7P, HSFY8P, IGHD1-1, IGHD1-14, IGHD1-20, IGHD1-26, IGHD1-7, IGHD1OR15-1A, IGHD1OR15-1B, IGHD2-21, IGHD2OR15-2A, IGHD2OR15-2B
